Set: 16979889-Table2
Species: Homo sapiens
Database: Harmonizome dataset GeneSigDB Published Gene Signatures
Study: PMID:16979889
Link: http://genesigdb.org/genesigdb/signaturedetail.jsp?signatureId=16979889-Table2
Set type: PubMedID
Association: gene-PubMedID associations by PubMedID of publication reporting gene signature
Measurement: association by data aggregation

Genes (56):
AGGF1, ANKS1A, ARIH1, ATP6V1B2, CA8, CD96, CHN1, CNPPD1, DEPP1, DNER, DOLK, EMP1, ENPP2, FABP7, FANCG, FMNL2, FST, FXYD3, FZD7, GAB1, GC, HMGN1, HMGN5, IL13RA2, JPT1,
LGALS8, LONRF1, LRP2BP, MCUB, MEF2C, MGLL, MLLT11, NOP56, PLAUR, PRPS2, PRR13, PTN, QPCT, RNFT2, RPS6KA2, RPS7, RYBP, SERPINA3, SERPINA5, SNAI2, SPOCK1, SRGN, SYNJ2, TBXAS1, TMEM106C,
TSC22D1, VWA5A, WWTR1, XRN1, ZNF197, ZNF415
